amidophosphoribosyltransferase activity
Xenopus tropicalis, Gene Ontology annotations

Catalysis of the reaction: 5-phospho-beta-D-ribosylamine + L-glutamate + diphosphate = 5-phospho-alpha-D-ribose 1-diphosphate + L-glutamine + H2O.

Identifier: GO:0004044
Parent terms: is a pentosyltransferase activity
Aspect: molecular function
Evidence codes: IBA biological aspect of ancestor; IEA electronic annotation

Genes annotated directly (1):
- ppat (phosphoribosyl pyrophosphate amidotransferase): enables, IEA; IBA
